Disease: ichthyosis vulgaris
Species: Danio rerio
Database: Alliance of Genome Resources disease annotations
Description: An ichthyosis that has material basis in heterozygous mutation in the filaggrin gene (FLG) on chromosome 1q21 and is characterized by dead skin cells accumulate in thick, dry scales on your skin's surface.
Identifier: DOID:1702
Synonyms: ichthyosis simplex; ichthyosis simplices
Parent terms: is a autosomal dominant disease; is a ichthyosis; is a Genetic Skin Diseases
Evidence codes: IEA electronic annotation

Associated genes (1):
- lbr (lamin B receptor): implicated via orthology, IEA based on Lbr (Mmu)
